Organism: Caenorhabditis elegans
Source: Alliance of Genome Resources curated wild-type expression

Genes expressed here (1):
- pnc-1 (nicotinamidase): (Nematoda Life Stage, in situ reporter) PMID:24753121

Structure: pm7VR
Pharyngeal muscle cell
Identifier: WBbt:0004303
Parent terms: is a pm7
